GO term: negative regulation of Toll signaling pathway
Species: Macaca mulatta
Database: Gene Ontology annotations
Description: Any process that stops, prevents, or reduces the frequency, rate or extent of the Tl signaling pathway.
Identifier: GO:0045751
Synonyms: down regulation of Toll signaling pathway; down-regulation of Toll signaling pathway; downregulation of Toll signaling pathway; negative regulation of Tl signaling pathway; negative regulation of Tl signalling pathway
Parent terms: is a regulation of Toll signaling pathway; is a negative regulation of signal transduction
Regulates: negatively regulates Toll signaling pathway
Aspect: biological process
Evidence codes: IEA electronic annotation

Genes annotated directly (1):
- NLRP12 (NLR family pyrin domain containing 12): involved in, IEA
